scar complex
Homo sapiens, Harmonizome dataset COMPARTMENTS Curated Protein Localization Evidence Scores

A heterotetrameric complex that includes orthologues of human PIR121, Nap125 and HSPC300 and regulates actin polymerization and/or depolymerization through small GTPase mediated signal transduction. (Gene Ontology, GO_0031209)

Set type: cellular component
Association: protein-cellular component associations by integrating evidence from manual literature curation
Measurement: association by literature curation

Genes (7):
NCKAP1L, ABI2, ABI1, NCKAP1, CYFIP1, WASF1, WASF2
